Organism: Homo sapiens
Source: MSigDB 2026.2.Hs, GO biological process

Members (126):
- AANAT (aralkylamine N-acetyltransferase)
- ACER1 (alkaline ceramidase 1)
- ADAM9 (ADAM metallopeptidase domain 9)
- ADCY1 (adenylate cyclase 1)
- ADCY8 (adenylate cyclase 8)
- ADD1 (adducin 1)
- ADGRV1 (adhesion G protein-coupled receptor V1)
- AHCYL1 (adenosylhomocysteinase like 1)
- AKR1C3 (aldo-keto reductase family 1 member C3)
- ALOX15 (arachidonate 15-lipoxygenase)
- ALOX5AP (arachidonate 5-lipoxygenase activating protein)
- AMELX (amelogenin X-linked)
- ANXA11 (annexin A11)
- ANXA7 (annexin A7)
- APP (amyloid beta precursor protein)
- AQP3 (aquaporin 3 (Gill blood group))
- ASPH (aspartate beta-hydroxylase)
- BRAF (B-Raf proto-oncogene, serine/threonine kinase)
- CACNG2 (calcium voltage-gated channel auxiliary subunit gamma 2)
- CACYBP (calcyclin binding protein)
- CALM1 (calmodulin 1)
- CALM2 (calmodulin 2)
- CALM3 (calmodulin 3)
- CALML3 (calmodulin like 3)
- CAMK2D (calcium/calmodulin dependent protein kinase II delta)
- CAPN3 (calpain 3)
- CARF (calcium responsive transcription factor)
- CASQ2 (calsequestrin 2)
- CASR (calcium sensing receptor)
- CAV1 (caveolin 1)
- CCND1 (cyclin D1)
- CHP2 (calcineurin like EF-hand protein 2)
- CLIC4 (CLIC family member 4)
- CPNE1 (copine 1)
- CPNE2 (copine 2)
- CPNE3 (copine 3)
- CPNE4 (copine 4)
- CPNE5 (copine 5)
- CPNE6 (copine 6)
- CPNE7 (copine 7)
- CPNE8 (copine 8)
- CPNE9 (copine family member 9)
- CRHBP (corticotropin releasing hormone binding protein)
- DPEP1 (dipeptidase 1)
- DUSP1 (dual specificity phosphatase 1)
- ECT2 (epithelial cell transforming 2)
- EDN1 (endothelin 1)
- EEF2K (eukaryotic elongation factor 2 kinase)
- ENDOG (endonuclease G)
- ENTPD6 (ectonucleoside triphosphate diphosphohydrolase 6)
- FGA (fibrinogen alpha chain)
- FGB (fibrinogen beta chain)
- FGG (fibrinogen gamma chain)
- GDI1 (GDP dissociation inhibitor 1)
- GIPR (gastric inhibitory polypeptide receptor)
- GUCA1A (guanylate cyclase activator 1A)
- GUCA1ANB-GUCA1A (GUCA1ANB-GUCA1A readthrough)
- GUCA1B (guanylate cyclase activator 1B)
- GUCA1C (guanylate cyclase activator 1C)
- HCN1 (hyperpolarization activated cyclic nucleotide gated potassium channel 1)
- HNRNPD (heterogeneous nuclear ribonucleoprotein D)
- HOMER1 (homer scaffold protein 1)
- HPCA (hippocalcin)
- INHBB (inhibin subunit beta B)
- IQGAP1 (IQ motif containing GTPase activating protein 1)
- ITPKA (inositol-trisphosphate 3-kinase A)
- ITPKB (inositol-trisphosphate 3-kinase B)
- ITPKC (inositol-trisphosphate 3-kinase C)
- ITPR3 (inositol 1,4,5-trisphosphate receptor type 3)
- KCNB1 (potassium voltage-gated channel subfamily B member 1)
- KCNH1 (potassium voltage-gated channel subfamily H member 1)
- KCNIP2 (potassium voltage-gated channel interacting protein 2)
- KCNMA1 (potassium calcium-activated channel subfamily M alpha 1)
- KCNMB1 (potassium calcium-activated channel subfamily M regulatory beta subunit 1)
- KCNMB2 (potassium calcium-activated channel subfamily M regulatory beta subunit 2)
- KCNMB3 (potassium calcium-activated channel subfamily M regulatory beta subunit 3)
- KCNMB4 (potassium calcium-activated channel subfamily M regulatory beta subunit 4)
- LCE1D (late cornified envelope 1D)
- LGMN (legumain)
- MCOLN1 (mucolipin TRP cation channel 1)
- MEF2A (myocyte enhancer factor 2A)
- MEF2C (myocyte enhancer factor 2C)
- MICU1 (mitochondrial calcium uptake 1)
- MICU2 (mitochondrial calcium uptake 2)
- MICU3 (mitochondrial calcium uptake 3)
- MTTP (microsomal triglyceride transfer protein)
- NEDD4 (NEDD4 E3 ubiquitin protein ligase)
- NEUROD2 (neuronal differentiation 2)
- NLGN1 (neuroligin 1)
- NRXN1 (neurexin 1)
- P2RX5 (purinergic receptor P2X 5)
- PDCD6 (programmed cell death 6)
- PEF1 (penta-EF-hand domain containing 1)
- PENK (proenkephalin)
- PKD2 (polycystin 2, transient receptor potential cation channel)
- PLCG2 (phospholipase C gamma 2)
- PPIF (peptidylprolyl isomerase F)
- PPP3CA (protein phosphatase 3 catalytic subunit alpha)
- PRKAA1 (protein kinase AMP-activated catalytic subunit alpha 1)
- PRKAA2 (protein kinase AMP-activated catalytic subunit alpha 2)
- RASA4 (RAS p21 protein activator 4)
- RASA4B (RAS p21 protein activator 4B)
- RASAL1 (RAS protein activator like 1)
- RASGRP2 (RAS guanyl releasing protein 2)
- RYR1 (ryanodine receptor 1)
- RYR2 (ryanodine receptor 2)
- RYR3 (ryanodine receptor 3)
- SCN5A (sodium voltage-gated channel alpha subunit 5)
- SEC31A (SEC31 homolog A, COPII component)
- SLC25A12 (solute carrier family 25 member 12)
- SLC25A13 (solute carrier family 25 member 13)
- SLC25A24 (solute carrier family 25 member 24)
- SMPD1 (sphingomyelin phosphodiesterase 1)
- STIM1 (stromal interaction molecule 1)
- SYT1 (synaptotagmin 1)
- THBS1 (thrombospondin 1)
- TNNT2 (troponin T2, cardiac type)
- TRPC1 (transient receptor potential cation channel subfamily C member 1)
- TRPC3 (transient receptor potential cation channel subfamily C member 3)
- TRPM2 (transient receptor potential cation channel subfamily M member 2)
- TRPV6 (transient receptor potential cation channel subfamily V member 6)
- TTN (titin)
- TUBA1A (tubulin alpha 1a)
- TXNIP (thioredoxin interacting protein)
- VPS54 (VPS54 subunit of GARP complex)
- WNT5A (Wnt family member 5A)

Gene list: GOBP_RESPONSE_TO_CALCIUM_ION
response to calcium ion
Exact source: GO:0051592
